GO0021554 optic nerve development
Homo sapiens, miEAA, miRWalk GO mature

microRNAs (3):
hsa-miR-16-5p, hsa-miR-423-5p, hsa-miR-98-5p
